Organism: Homo sapiens
Source: IntOGen compendium of mutational cancer drivers

Drivers (11):
- KRAS (KRas proto-oncogene, GTPase): activating, (10% of 21 samples, HARTWIG_WGS_EGC_2023)
- ARID1A (AT-rich interaction domain 1A): loss of function, (14% of 21 samples, HARTWIG_WGS_EGC_2023)
- ERBB2 (erb-b2 receptor tyrosine kinase 2): activating, (14% of 21 samples, HARTWIG_WGS_EGC_2023)
- PTPRD (protein tyrosine phosphatase receptor type D): activating, (19% of 21 samples, HARTWIG_WGS_EGC_2023)
- MAP2K4 (mitogen-activated protein kinase kinase 4): loss of function, (10% of 21 samples, HARTWIG_WGS_EGC_2023)
- SMARCA4 (SWI/SNF related BAF chromatin remodeling complex subunit ATPase 4): loss of function, (14% of 21 samples, HARTWIG_WGS_EGC_2023)
- CDKN2A (cyclin dependent kinase inhibitor 2A): loss of function, (14% of 21 samples, HARTWIG_WGS_EGC_2023)
- APC (APC regulator of Wnt signaling pathway): loss of function, (10% of 21 samples, HARTWIG_WGS_EGC_2023)
- ROBO2 (roundabout guidance receptor 2): activating, (14% of 21 samples, HARTWIG_WGS_EGC_2023)
- SETD2 (SET domain containing 2, histone lysine methyltransferase): loss of function, (10% of 21 samples, HARTWIG_WGS_EGC_2023)
- TP53 (tumor protein p53): loss of function, (67% of 21 samples, HARTWIG_WGS_EGC_2023)

Gene list: Driver genes in EGC
Parent terms: is a Cancer driver genes, all tumour types
